Organism: Xenopus laevis
Source: Gene Ontology annotations
Aspect: cellular component
Evidence codes: IEA electronic annotation

Genes annotated directly (1):
- dst.L (dystonin L homeolog): located in, IEA

Further genes annotated to more specific terms (44):
krt78.4.S krt78.4.L krt59.L krt61.L krt78.5.L krt8.S vim.L krt78.7.L krt8.L prph.L krt78.6.L krt80.L krt78.9.S krt78.2.L krt78.6.S csnk1a1.L krt61.S nefl.L des.L rtn2.L neff1.L krt7.S krt78.3.L prph.S krt8.2.L
krt78.L krt78.8.L krt78.3.S des.2.S ina.S synm.L nefm.S krt78.9.L krt62.L nefm.L krt7.L vim.S ina.L krt62.S krt8.2.S neff1.S krt78.7.S des.S nefl.S

GO term: intermediate filament cytoskeleton
Cytoskeletal structure made from intermediate filaments, typically organized in the cytosol as an extended system that stretches from the nuclear envelope to the plasma membrane. Some intermediate filaments run parallel to the cell surface, while others traverse the cytosol; together they form an internal framework that helps support the shape and resilience of the cell.
Identifier: GO:0045111
Parent terms: is a cytoskeleton
Child terms with annotated genes: intermediate filament (44)
